# regulation of DNA recombination

Organism: Rattus norvegicus
Source: Gene Ontology annotations
Aspect: biological process
Evidence codes: IEA electronic annotation; ISO sequence orthology

Any process that modulates the frequency, rate or extent of DNA recombination, a DNA metabolic process in which a new genotype is formed by reassortment of genes resulting in gene combinations different from those that were present in the parents.

Genes annotated directly (2):
- Rtel1 (regulator of telomere elongation helicase 1): involved in, IEA
- Smarcad1 (SNF2 related chromatin remodeling ATPase with DExD box 1): involved in, IEA; ISO

Further genes annotated to more specific terms (138):
- Recql5 (RecQ like helicase 5)
- Stat6 (signal transducer and activator of transcription 6)
- Mrnip (MRN complex interacting protein)
- Slc15a4 (solute carrier family 15 member 4)
- C1qbp (complement C1q binding protein)
- Exosc3 (exosome component 3)
- Exosc6 (exosome component 6)
- Ndfip1 (Nedd4 family interacting protein 1)
- Actr2 (actin related protein 2)
- Msh3 (mutS homolog 3)
- Rnf8 (ring finger protein 8)
- Shld2 (shieldin complex subunit 2)
- Parp1 (poly (ADP-ribose) polymerase 1)
- Rad50 (RAD50 double strand break repair protein)
- Atm (ATM serine/threonine kinase)
- Atad5 (ATPase family, AAA domain containing 5)
- Abl1 (ABL proto-oncogene 1, non-receptor tyrosine kinase)
- Fancb (FA complementation group B)
- Terf2ip (TERF2 interacting protein)
- Ube2b (ubiquitin-conjugating enzyme E2B)
- Khdc3 (KH domain containing 3, subcortical maternal complex member)
- Epc2 (enhancer of polycomb 2)
- Foxp3 (forkhead box P3)
- Ubqln4 (ubiquilin 4)
- Csnk2a1 (casein kinase 2 alpha 1)
- Supt6h (SPT6 homolog, histone chaperone and transcription elongation factor)
- Firrm (FIGNL1 interacting regulator of recombination and mitosis)
- Tnfsf4 (TNF superfamily member 4)
- Tbx21 (T-box transcription factor 21)
- Yeats4 (YEATS domain containing 4)
- Meaf6 (MYST/Esa1-associated factor 6)
- H1f8 (H1.8 linker histone)
- H1f2 (H1.2 linker histone, cluster member)
- Lig3 (DNA ligase 3)
- Tfrc (transferrin receptor)
- Ing3 (inhibitor of growth family, member 3)
- Parp3 (poly (ADP-ribose) polymerase family, member 3)
- Shld3 (shieldin complex subunit 3)
- Tnfsf13 (TNF superfamily member 13)
- Mir181b2 (microRNA 181b-2)
- H1f7 (H1.7 linker histone)
- Parpbp (PARP1 binding protein)
- Blm (BLM RecQ like helicase)
- Actl6a (actin-like 6A)
- Ankle1 (ankyrin repeat and LEM domain containing 1)
- Ercc6 (ERCC excision repair 6, chromatin remodeling factor)
- Rad51 (RAD51 recombinase)
- Kmt5c (lysine methyltransferase 5C)
- Vps72 (vacuolar protein sorting 72 homolog)
- Fus (Fus RNA binding protein)
- Cd28 (Cd28 molecule)
- Rnf126 (ring finger protein 126)
- Aplf (aprataxin and PNKP like factor)
- Kdm1a (lysine demethylase 1A)
- Plk1 (polo-like kinase 1)
- H1f4 (H1.4 linker histone, cluster member)
- Crebbp (CREB binding lysine acetyltransferase)
- Morf4l2 (mortality factor 4 like 2)
- Clcf1 (cardiotrophin-like cytokine factor 1)
- Dmap1 (DNA methyltransferase 1-associated protein 1)
- H1f6 (H1.6 linker histone, cluster member)
- Polq (DNA polymerase theta)
- Rif1 (replication timing regulatory factor 1)
- Fignl1 (fidgetin-like 1)
- Peli1 (pellino E3 ubiquitin protein ligase 1)
- Chek1 (checkpoint kinase 1)
- Senp3 (SUMO specific peptidase 3)
- Was (WASP actin nucleation promoting factor)
- Prdm9 (PR/SET domain 9)
- Il27ra (interleukin 27 receptor subunit alpha)
- Ppp4c (protein phosphatase 4, catalytic subunit)
- Usp51 (ubiquitin specific peptidase 51)
- Tex15 (testis expressed 15, meiosis and synapsis associated)
- Ooep (oocyte expressed protein)
- Rad51ap1 (RAD51 associated protein 1)
- Wdr48 (WD repeat domain 48)
- Sirt6 (sirtuin 6)
- Mlh1 (mutL homolog 1)
- Spidr (scaffold protein involved in DNA repair)
- Hils1 (histone linker H1 domain, spermatid-specific 1)
- Pms2 (PMS1 homolog 2, mismatch repair system component)
- Brd8 (bromodomain containing 8)
- Shld1 (shieldin complex subunit 1)
- Trrap (transformation/transcription domain-associated protein)
- Bcl6 (BCL6, transcription repressor)
- Smchd1 (structural maintenance of chromosomes flexible hinge domain containing 1)
- Nsd2 (nuclear receptor binding SET domain protein 2)
- Wrap53 (WD repeat containing, antisense to TP53)
- Timeless (timeless circadian regulator)
- Il4 (interleukin 4)
- Arid2 (AT-rich interaction domain 2)
- Ptprc (protein tyrosine phosphatase, receptor type, C)
- Fbh1 (F-box DNA helicase 1)
- Il2 (interleukin 2)
- Cgas (cyclic GMP-AMP synthase)
- Tp53bp1 (tumor protein p53 binding protein 1)
- Morf4l1 (mortality factor 4 like 1)
- Klhl15 (kelch-like family member 15)
- Mad2l2 (mitotic arrest deficient 2 like 2)
- Ruvbl2 (RuvB-like AAA ATPase 2)
- H1f1 (H1.1 linker histone, cluster member)
- Ifng (interferon gamma)
- Helq (helicase, POLQ-like)
- H1f0 (H1.0 linker histone)
- Ppp4r2 (protein phosphatase 4, regulatory subunit 2)
- Mir181b1 (microRNA 181b-1)
- Skp2 (S-phase kinase associated protein 2)
- Actb (actin, beta)
- Hmces (5-hydroxymethylcytosine binding, ES cell specific)
- Mbtd1 (mbt domain containing 1)
- Rad18 (RAD18 E3 ubiquitin protein ligase)
- Paxip1 (PAX interacting protein 1)
- Terf2 (telomeric repeat binding factor 2)
- Msh2 (mutS homolog 2)
- Cd40 (CD40 molecule)
- Ep400 (E1A binding protein p400)
- Kat5 (lysine acetyltransferase 5)
- Zfp365 (zinc finger protein 365)
- Pias4 (protein inhibitor of activated STAT, 4)
- Kmt5b (lysine methyltransferase 5B)
- Zcwpw1 (zinc finger CW-type and PWWP domain containing 1)
- Hdgfl2 (HDGF like 2)
- Pagr1 (Paxip1-associated glutamate-rich protein 1)
- Rpa2 (replication protein A2)
- Tgfb1 (transforming growth factor, beta 1)
- H4f3 (H1.3 linker histone, cluster member)
- H1f10 (H1.10 linker histone)
- H1f5 (H1.5 linker histone, cluster member)
- Radx (RPA1 related single stranded DNA binding protein, X-linked)
- Msh6 (mutS homolog 6)
- Mrgbp (MRG domain binding protein)
- Setd2 (SET domain containing 2, histone lysine methyltransferase)
- Epc1 (enhancer of polycomb 1)
- Helb (DNA helicase B)
- Prmt1 (protein arginine methyltransferase 1)
- Uchl3 (ubiquitin C-terminal hydrolase L3)
- Kmt5a (lysine methyltransferase 5A)
- Ruvbl1 (RuvB-like AAA ATPase 1)

Identifier: GO:0000018
Parent terms: is a regulation of DNA metabolic process
Regulates: regulates DNA recombination
Child terms with annotated genes: regulation of mitotic recombination (5); regulation of reciprocal meiotic recombination (3); regulation of double-strand break repair via homologous recombination (83); regulation of isotype switching (41); negative regulation of DNA recombination (52); positive regulation of DNA recombination (79); regulation of DNA recombination at telomere (2)
